# histone H4K5 acetyltransferase activity

Organism: Arabidopsis thaliana
Source: Gene Ontology annotations
Aspect: molecular function
Evidence codes: IMP mutant phenotype

Catalysis of the reaction: acetyl-CoA + histone H4 L-lysine (position 5) = CoA + histone H4 N6-acetyl-L-lysine (position 5).

Genes annotated directly (1):
- HAM1: enables, IMP PMID:23273925

Identifier: GO:0043995
Synonyms: histone acetylase activity (H4-K5 specific); histone acetyltransferase activity (H4-K5 specific); histone lysine N-acetyltransferase activity (H4-K5 specific)
Parent terms: is a histone H4 acetyltransferase activity
